ISX (intestine specific homeobox)
Homo sapiens, ChEA3 tissue library, fibroblast

Content: genes co-expressed with the factor in samples of this tissue

Co-expressed genes (300):
OR10J5, OR5BR1P, OR4E1, RP11-54P19.1, ACTG1P22, MTND1P5, SLC6A5, PPP4R3C, DRD5P2, TLX1, CICP11, CTC-429C10.7, CENPIP1, MTND4P23, MAP3K19, CICP20, OR2Y1, RP11-404F10.6, APOA5, SLC66A2P1, DUX4L16, OR6P1, SLC9B1P2, TRBV7-8, SPATA31D5P,
KRTAP6-3, RP11-795A2.2, NLRP13, OR2Z1, CCDC187, ABC9-43961700F1.1, PHB1P17, OR51S1, FAM90A12, UMOD, RP11-321E2.8, CTC-344H19.6, OR1G1, FAM90A24, SLC6A7, RP11-87O11.1, OR5B19P, OR51B8P, AGGF1P7, OR6C2, OR5H1, OR4P1P, MUC2, ECM1P1, ATP7A,
LPA, PAX5, SNX33P1, FAM166AP5, C11orf42, CHST5, GRK1, OR5M8, OR4K1, OR8G2P, RP11-535N6.2, SPATA31D2P, SALL4P2, NKX6-3, RNASEH2B, RAC1P8, RP11-500M10.1, RP11-60C6.3, WBP1LP1, RP11-59E19.3, LCN6, VN1R96P, GTF2IP3, OR4D11, OR7E25P,
TRIM53AP, MAGEB16, RP11-90K18.1, AC079355.1, TMIGD1, CLDN17, RP11-382F24.1, NIPA2P1, SCGB1D1, TSPY3, SLC6A2, RP11-294C11.1, LHFPL7, HM190170.1, MTND4P31, UGT2B25P, ZNF285CP, RP11-61D1.3, ABCC8, TRIM43CP, AC098826.5, RP11-566K19.8, DUX4L26, DSCR4, IGKV1D-17,
ZDHHC20P4, IGHV1OR15-3, RP4-555N2.4, EIF2AP4, AC012075.1, RP11-81M19.1, OR4A43P, FAM90A2P, RP11-314A15.3, MYO5BP2, RNASE9, ANKRD26P2, MTCO1P1, SLC17A3, GLDCP1, ITIH6, ANHX, IL22RA2, RP1-272E8.2, SLC38A8, IFNA21, OR11H4, PRR20C, GOLGA8CP, KRTAP9-12P,
MS4A8, RP3-492P14.2, RP11-983G14.2, AC092646.1, OR4C9P, BECN1P2, TARS2P1, OR5L2, PRSS58, OR4A46P, OR4C14P, IFNWP18, MROH2A, CTD-2564P9.3, CTD-2343P13.1, OR52E6, OR10T2, CT45A2, C7orf33, OR4A18P, IGHEP1, OR6C74, IGHV3-57, CH507-236L23.4, IGKV1-37,
AC062016.3, RP11-638L3.2, USP17L18, MTCYBP20, AC016907.2, RP13-977E11.1, RP11-589F4.2, AC079776.6, OR13C8, VN1R9P, RP11-127H13.1, TSPY10, RP11-983G14.5, ZNF299P, CLDN25, CCDC166, RP11-810K23.10, AC006022.4, OR7E8P, AGGF1P4, IGHV3-42, RP11-266I3.9, MAGEA7P, RP11-813N20.2, KRTAP10-5,
FAM90A6P, KRTAP12-2, CBLN4, RP11-126O22.4, RP11-775A1.2, KRTAP4-6, AC016908.1, OR1X5P, OR4V1P, GLYATL3, RP11-554D14.1, DUX4L20, DUX4L22, DUX4L23, DUX4L24, RP11-91K8.4, FAM90A14, MTND2P11, FAM90A5, OR4G1P, SLITRK2, CRYAA, OR6B2, RPGRIP1, CYP11B2,
DUX4L25, GUCA2B, CSHL1, MGAT2P2, AP001425.14, RP11-646J21.7, OR2M5, FNDC3CP, GSTA7P, RESP18, GCSHP1, RP11-402P6.15, MTND4P34, CEACAM18, GHC-602D8.2, UGT2A3, RP11-368M16.10, IL17REL, LRIT2, TNP2, OR9A1P, SSU72L2, OR2R1P, AC007115.3, RP11-68L18.2,
SUPT20HL2, THAP12P5, NXNP1, STATH, LRIT1, GPR6, KLF2P4, REG1B, RP11-659P15.2, RP11-314A15.2, VN1R5, UGT2B26P, RP11-536C10.20, ELOA3P, AC009299.4, SPPL2C, WNT3, DUX4L28, CLEC19A, OR9L1P, RP11-19P22.7, OR4D7P, FGF3, OR2M4, TRIM49D2,
CCDC63, EXOGP1, PGBP, DUX4L35, MRGPRX4, CICP18, REXO1L12P, RP11-629F19.1, NMNAT1P2, AC103564.6, BSNDP4, EIF4BP4, RP11-1360M22.2, RP11-810K23.6, SIGLEC28P, CACNG2, TRAV36DV7, OR52M2P, SPTA1, RP13-266I11.1, PDGFA, AC073135.8, CICP6, GALNTL6, AC069513.1,
AHDC1, LIPF, TCP10L3, CENPUP1, AC073055.2, ZNF209P, FOXD4L4, CNTN2, GOLGA6B, OR10AD1, SFTPA1, AGGF1P5, TUBA3GP, PPP1R14BP5, MAGEA11, KNCN, SYT9, PVALEF, CXCR2P1, PTCD2P2, ACTL9, KRABD5P1, TCP11X2, RP11-342M3.2, ADGRE4P
